clathrin coat assembly (GO:0048268)
Danio rerio, FishEnrichr library GO Biological Process 2018

Set type: genes annotated to a Gene Ontology biological process

Genes (12):
cltca, cltcb, sgip1a, sgip1b, cltb, nsg2, caly, fcho2, clta, fcho1, hip1, hip1rb
